# regulation of centrosome duplication (GO:0010824)

Organism: Caenorhabditis elegans
Source: WormEnrichr library GO Biological Process AutoRIF Predicted zscore
Set type: genes predicted for the term from their co-expression with genes already linked to it

Genes (200):
rsa-2, sys-1, ZK1053.4, src-1, nrd-1, B0250.12, zfp-1, Y50D7A.8, gei-4, ing-3, swsn-7, bath-9, rbm-26, citk-1, cdl-1, capg-1, B0432.10, wwp-1, unc-71, ztf-18, nova-1, pig-1, lsy-22, hrpa-1, K10C3.4,
npp-7, his-24, pbrm-1, let-502, T26C12.3, hmg-1.1, unc-40, Y48G1C.12, ntl-9, fbxc-51, rbr-2, unc-59, dsh-2, E02D9.1, goa-1, pri-1, F13C5.2, panl-3, swsn-1, xpo-1, scc-1, kin-4, isw-1, eor-1, let-711,
hrpr-1, bet-2, ska-3, hmp-1, scc-3, pqn-20, lat-1, mcd-1, pacs-1, mnp-1, tpxl-1, him-1, gld-4, hel-1, pola-1, sur-2, ain-2, sex-1, asd-1, Y77E11A.7, cyd-1, Y48G1C.8, cbp-1, hda-1, nos-3,
arrd-4, rbm-12, cdc-14, rsp-8, top-2, his-72, rha-1, tres-1, pqn-59, sel-12, lin-36, mel-11, mbk-2, let-418, hil-3, dpff-1, usp-48, csb-1, inx-3, F53G2.1, sqv-5, F12F6.1, sup-17, W04A8.6, htz-1,
dog-1, sgo-1, pis-1, ccr-4, mafr-1, csk-1, ced-9, zen-4, ced-4, unc-84, lsy-12, T09B4.5, cbpl-1, ceh-38, ZK484.3, pup-2, cht-1, D1044.6, sumv-1, emb-5, C05D9.7, ced-3, F53H1.4, mtm-3, cdk-2,
ubh-2, mcm-2, sam-4, W05H9.4, eya-1, chdp-1, tlk-1, coh-1, icp-1, cam-1, cdt-2, spdl-1, spk-1, mab-20, cgh-1, cyk-4, plk-1, T07F8.4, let-526, srgp-1, EEED8.15, orc-4, unc-61, lin-54, tam-1,
spe-39, vbh-1, F13B12.6, gon-14, cnk-1, jhdm-1, vab-1, mep-1, set-14, alg-2, gsox-1, gls-1, wrm-1, C50B6.3, szy-20, lin-66, cdc-25.2, Y42H9AR.4, set-21, swsn-4, F41H10.3, npp-8, wnk-1, C50F2.2, C33A11.2,
cash-1, atg-18, ccep-97, F33E2.5, rho-1, hcp-1, dscc-1, arrd-1, hmg-11, cdt-1, wee-1.3, aho-3, pygo-1, R02D5.1, tbc-20, mys-2, sam-10, flcn-1, ani-1, irx-1, ulp-2, nono-1, F11A10.5, grld-1, egl-27
